microRNA set: HEATR5A
Species: Homo sapiens
Database: miEAA, NPInter mature

microRNAs (7):
hsa-miR-33a-3p hsa-miR-409-3p hsa-miR-4307 hsa-miR-452-3p hsa-miR-4273 hsa-miR-148b-3p hsa-miR-26b-3p
